Organism: Canis lupus familiaris
Source: Gene Ontology annotations
Aspect: biological process
Evidence codes: IBA biological aspect of ancestor; IEA electronic annotation

Genes annotated directly (1):
- FEN1 (flap structure-specific endonuclease 1): involved in, IBA

Genes annotated directly: involved in, IEA (59):
A0A8I3PSC0, A0A8I3S3G2, AFG2B, AIRIM, ATR, CDC45, CINP, DNA2, DONSON, FAM111A, FAM111B, FYRD1, GINS1, GINS2, GINS3, GINS4, GMNC, GRWD1, HELB, KIN, MCM2, MCM3, MCM4, MCM5, MCM6,
MCM7, NFIA, NFIB, NFIC, NFIX, ORC2, ORC3, ORC4, ORC5, ORC6, PCLAF, POLA1, POLA2, POLD2, POLD3, POLD4, POLE, POLE2, POLG, POLN, POLQ, RFC1, RFC2, RFC3, RFC4,
RFC5, RPA1, RPA2, RTEL1, SLX4, TWNK, UPF1, WRNIP1, ZPR1

Genes annotated directly: involved in, IEA; IBA (6):
- A0A8I3NBB6
- BLM (BLM RecQ like helicase)
- RPA3
- SSBP1 (single stranded DNA binding protein 1)
- TICRR
- WRN (WRN RecQ like helicase)

Genes annotated directly: involved in, IBA; IEA (4):
- RECQL4 (RecQ like helicase 4)
- TOP1 (DNA topoisomerase I)
- RECQL5 (RecQ like helicase 5)
- RECQL (RecQ like helicase)

Further genes annotated to more specific terms (90):
A0A8I3N264, A0A8I3P6F9, A0A8I3PGB2, A0A8I3PW20, A0A8I3Q523, AKTIP, ASF1A, ATAD5, ATRX, BOD1L1, BRCA1, CDC6, CDK9, CDT1, CENPS, CENPX, CHRAC1, DTL, EME1, ETAA1, EXD2, EXO1, FAAP20, FANCM, FBH1,
GEN1, HLTF, LIG1, LIG3, LOC111094434, LOC119863875, LOC119868036, LOC119877539, LOC476784, LOC607817, LOC607889, LOC609637, MAD2L2, MCM9, MCMBP, MGME1, MMS22L, MRE11, MSH2, MUS81, NOC3L, OOEP, ORC1, PARP1, PCNA,
POLDIP2, POLE3, POLE4, POLG2, POLH, POLI, POLK, PRIM1, PRIM2, PRIMPOL, RAD18, RAD50, RAD51, RAD51C, RBBP8, REV1, REV3L, RFWD3, RNASEH1, RNASEH2A, RRM1, RRM2B, RTF2, SAMHD1, SMARCAL1,
SPRTN, TIMELESS, TIPIN, TK1, TONSL, TOPBP1, TRAIP, UBE2B, UBE2V1, VCP, WDHD1, WDR18, XRCC3, ZNF830, ZRANB3

GO term: DNA replication
The cellular metabolic process in which a cell duplicates one or more molecules of DNA. DNA replication begins when specific sequences, known as origins of replication, are recognized and bound by the origin recognition complex, and ends when the original DNA molecule has been completely duplicated and the copies topologically separated. The unit of replication usually corresponds to the genome of the cell, an organelle, or a virus. The template for replication can either be an existing DNA molecule or RNA.
Identifier: GO:0006260
Parent terms: is a DNA metabolic process
Child terms with annotated genes: DNA-templated DNA replication (106); DNA damage tolerance (35); DNA replication, removal of RNA primer (4); DNA synthesis involved in DNA replication (20)
